riboflavin binding
Gallus gallus, Gene Ontology annotations

Binding to riboflavin.

Identifier: GO:1902444
Parent terms: is a anion binding; is a heterocyclic compound binding
Aspect: molecular function
Evidence codes: IBA biological aspect of ancestor; IDA direct assay

Genes annotated directly (1):
- RBP (riboflavin binding protein): enables, IDA PMID:17167172; IBA
